Organism: Mus musculus
Source: Mouse Genome Informatics, Mammalian Phenotype annotations of single-gene genotypes

Genes whose perturbation gives this phenotype (2):
- Gsc (goosecoid homeobox): Gsc<tm1Bhr>/Gsc<tm1Bhr> PMID:7555726
- Six1 (sine oculis-related homeobox 1): Six1<tm1Mair>/Six1<tm1Mair> PMID:12668636

Phenotype: abnormal genioglossus muscle morphology
any structural anomaly of the paired, fan-shaped extrinsic tongue muscle which forms the majority of the body of the tongue, arises from the mental spine of the mandible and inserts into the hyoid bone and the bottom of the tongue; its action protracts and depresses the tongue
Identifier: MP:0030210
Synonyms: abnormal genioglossal muscle morphology; abnormal genioglossus morphology
Parent terms: is a abnormal extrinsic tongue muscle morphology
